# KCNH5

Organism: Homo sapiens
Source: Harmonizome dataset Pathway Commons Protein-Protein Interactions
Set type: interacting protein
Association: protein-protein associations from low-throughput or high-throughput protein-protein interaction data
Measurement: association by data aggregation

potassium channel, voltage gated eag related subfamily H, member 5. This gene encodes a member of voltage-gated potassium channels. Members of this family have diverse functions, including regulating neurotransmitter and hormone release, cardiac function, and cell volume. This protein is an outward-rectifying, noninactivating channel. Alternative splicing results in multiple transcript variants. [provided by RefSeq, Jul 2013] (NCBI Entrez Gene Database, 27133)

Genes (2):
KCNH1, UBC

Link: http://www.ncbi.nlm.nih.gov/gene/27133
